Gene group: Protein arginine n-methyltransferases (PRMT)
Species: Drosophila melanogaster
Database: FlyBase gene groups
Identifier: FBgg0000288
Parent terms: subgroup of Protein methyltransferases (P-METH)

Members (12):
- Art2 (Arginine methyltransferase 2)
- CG5013 (uncharacterized protein)
- Art1 (Arginine methyltransferase 1)
- csul (capsuleen)
- Art4 (Arginine methyltransferase 4)
- Art8 (Arginine methyltransferase 8)
- CG17726 (uncharacterized protein)
- Art6 (Arginine methyltransferase 6)
- Art9 (Arginine methyltransferase 9)
- Art3 (Arginine methyltransferase 3)
- Art7 (Arginine methyltransferase 7)
- CG32152 (uncharacterized protein)
